# Signaling Receptor Ligand Precursor Processing (GO:0140448)

Organism: Homo sapiens
Source: Enrichr library GO Biological Process 2026
Set type: genes annotated to a Gene Ontology biological process
Resource: http://www.geneontology.org/

Genes (20):
- PCSK5 (proprotein convertase subtilisin/kexin type 5)
- MME (membrane metalloendopeptidase)
- MBOAT4 (membrane bound ghrelin O-acyltransferase MBOAT4)
- PCSK7 (proprotein convertase subtilisin/kexin type 7)
- DPP4 (dipeptidyl peptidase 4)
- ECE2 (endothelin converting enzyme 2)
- BCHE (butyrylcholinesterase)
- BACE2 (beta-secretase 2)
- CSTL1 (cystatin like 1)
- MEP1A (meprin A subunit alpha)
- SCG5 (secretogranin V)
- PCSK2 (proprotein convertase subtilisin/kexin type 2)
- PLA2G7 (phospholipase A2 group VII)
- PCSK4 (proprotein convertase subtilisin/kexin type 4)
- ECE1 (endothelin converting enzyme 1)
- CORIN (corin, serine peptidase)
- PCSK1 (proprotein convertase subtilisin/kexin type 1)
- PCSK6 (proprotein convertase subtilisin/kexin type 6)
- CASP1 (caspase 1)
- FURIN (furin, paired basic amino acid cleaving enzyme)
